# negative regulation of cell division

Organism: Homo sapiens
Source: miEAA, miRPathDB GO Biological process mature

microRNAs (10):
hsa-miR-196b-5p hsa-miR-34c-5p hsa-miR-135b-5p hsa-miR-135a-5p hsa-miR-561-3p hsa-miR-323a-3p hsa-miR-424-5p hsa-miR-212-3p hsa-miR-378a-3p hsa-miR-148a-3p
